Gene set: TG(15:0/18:4(6Z,9Z,12Z,15Z)/20:3n6)
Species: Homo sapiens
Database: Harmonizome dataset HMDB Metabolites of Enzymes
Link: http://www.hmdb.ca/metabolites/HMDB43673
Set type: metabolite
Association: protein-metabolite associations by manual literature curation
Measurement: association by literature curation

Genes (34):
PNLIPRP2, LIPG, P4HB, APOA4, LPL, MOGAT1, LIPF, APOB, APOE, DGAT1, MOGAT2, CPT1A, DGAT2, MTTP, CES1, PNLIPRP1, PNPLA4, CD36, SLC27A1, PNLIP, APOC3, CPT1B, APOA5, CETP, LIPA,
APOA1, PLB1, PNPLA3, MOGAT3, LIPC, CEL, LIPE, MGLL, CPT2
